# U5 snRNA binding

Organism: Dictyostelium discoideum
Source: Gene Ontology annotations
Aspect: molecular function
Evidence codes: IBA biological aspect of ancestor; IEA electronic annotation

Binding to a U5 small nuclear RNA (U5 snRNA).

Genes annotated directly (2):
- prpf8 (Mov34/MPN/PAD-1 domain-containing protein): enables, IEA
- eftud2 (U5 small nuclear ribonucleoprotein subunit): enables, IBA

Identifier: GO:0030623
Parent terms: is a snRNA binding
